# Prdm9 (PR domain containing 9)

Organism: Mus musculus
Source: TransmiR v3, ChIP-seq

Level 1: binding at a predicted promoter (108):
mmu-mir-1932 mmu-mir-126a mmu-mir-6976 mmu-mir-5627 mmu-mir-1933 mmu-mir-3092 mmu-mir-574 mmu-mir-3078 mmu-mir-1901 mmu-mir-7672 mmu-mir-7243 mmu-mir-12191 mmu-mir-149 mmu-mir-6541 mmu-mir-708 mmu-mir-695 mmu-mir-25 mmu-mir-9b-1 mmu-mir-204 mmu-mir-3083b mmu-mir-6387 mmu-mir-690 mmu-mir-7671 mmu-mir-5101 mmu-mir-138-2
mmu-mir-3093 mmu-mir-124-2 mmu-mir-1962 mmu-mir-107 mmu-mir-688 mmu-mir-3473c mmu-mir-6993 mmu-mir-7653 mmu-mir-1970b mmu-mir-7015 mmu-mir-181d mmu-mir-6236 mmu-mir-5625 mmu-mir-6922 mmu-mir-12194 mmu-mir-8098 mmu-mir-7239 mmu-mir-181c mmu-mir-9-1 mmu-mir-34a mmu-mir-804 mmu-mir-12205 mmu-mir-1905 mmu-mir-676 mmu-mir-6951
mmu-mir-5128 mmu-mir-7087 mmu-mir-9-3 mmu-mir-8105 mmu-mir-7655 mmu-mir-8104 mmu-mir-7042 mmu-mir-483 mmu-mir-1947 mmu-mir-12190 mmu-mir-763 mmu-mir-7044 mmu-mir-8107 mmu-mir-378a mmu-mir-130a mmu-mir-5119 mmu-mir-5131 mmu-mir-6539 mmu-mir-93 mmu-mir-935 mmu-mir-152 mmu-mir-6959 mmu-mir-6929 mmu-mir-6394 mmu-mir-6977
mmu-mir-124-1 mmu-mir-12180 mmu-mir-1945 mmu-mir-106b mmu-mir-301a mmu-mir-8120 mmu-mir-7038 mmu-mir-551b mmu-mir-12201 mmu-mir-101c mmu-mir-21b mmu-mir-1199 mmu-mir-5709 mmu-mir-8108 mmu-mir-9718 mmu-mir-6912 mmu-mir-6769b mmu-mir-705 mmu-mir-7085 mmu-mir-3086 mmu-mir-5106 mmu-mir-6546 mmu-mir-681 mmu-mir-706 mmu-mir-12206
mmu-mir-6926 mmu-mir-721 mmu-mir-6921 mmu-mir-12197 mmu-mir-193a mmu-mir-7010 mmu-mir-128-2 mmu-mir-21a

Level 2: binding at a promoter supported by high-throughput data (146):
mmu-mir-7219 mmu-mir-1960 mmu-mir-3062 mmu-mir-6967-2 mmu-mir-6967-1 mmu-mir-1982 mmu-mir-500 mmu-mir-5134 mmu-mir-3095 mmu-mir-6902 mmu-mir-7116 mmu-mir-7675 mmu-mir-3084-1 mmu-mir-101b mmu-mir-709 mmu-mir-7024 mmu-mir-8093 mmu-mir-6948 mmu-mir-7073 mmu-mir-7674 mmu-mir-7670 mmu-mir-877 mmu-mir-719 mmu-mir-3094 mmu-mir-7236
mmu-mir-6931 mmu-mir-5123 mmu-mir-30d mmu-mir-207 mmu-mir-7065 mmu-mir-6399 mmu-mir-1951 mmu-mir-350 mmu-mir-6965 mmu-mir-7026 mmu-mir-320 mmu-mir-8092 mmu-mir-6905 mmu-mir-693 mmu-mir-3061 mmu-mir-7023 mmu-mir-6336 mmu-mir-8090 mmu-mir-491 mmu-mir-6964 mmu-mir-1950 mmu-mir-3084-2 mmu-mir-7001 mmu-mir-7068 mmu-mir-423
mmu-mir-3535 mmu-mir-7081 mmu-mir-7663 mmu-mir-7682 mmu-mir-3101 mmu-mir-7079 mmu-mir-188 mmu-mir-1291 mmu-mir-3473e mmu-mir-6392 mmu-mir-7056 mmu-mir-1893 mmu-mir-30c-1 mmu-mir-7225 mmu-mir-7083 mmu-mir-6903 mmu-mir-686 mmu-mir-3113 mmu-mir-5624 mmu-mir-761 mmu-mir-331 mmu-mir-664 mmu-mir-7667 mmu-mir-1958 mmu-mir-7064
mmu-mir-6916 mmu-mir-3068 mmu-mir-5621 mmu-mir-694 mmu-mir-3572 mmu-mir-3098 mmu-mir-6516 mmu-mir-6947 mmu-mir-3081 mmu-mir-678 mmu-mir-6963 mmu-mir-33 mmu-mir-6897 mmu-let-7f-2 mmu-mir-1894 mmu-mir-7016 mmu-mir-8095 mmu-mir-7665 mmu-mir-6958 mmu-mir-6984 mmu-mir-3067 mmu-mir-8100 mmu-mir-6345 mmu-mir-6400 mmu-mir-5113
mmu-mir-7009 mmu-mir-6908 mmu-mir-7036b mmu-mir-1192 mmu-mir-7082 mmu-mir-7650 mmu-mir-7058 mmu-mir-6371 mmu-mir-7034 mmu-mir-6909 mmu-mir-6940 mmu-mir-6998 mmu-mir-1938 mmu-mir-5710 mmu-mir-1929 mmu-mir-7119 mmu-mir-6979 mmu-mir-704 mmu-mir-8118 mmu-mir-691 mmu-mir-6954 mmu-mir-3091 mmu-mir-3099 mmu-mir-7084 mmu-mir-692-1
mmu-mir-139 mmu-mir-7238 mmu-mir-6946 mmu-mir-3967 mmu-mir-362 mmu-mir-532 mmu-mir-7057 mmu-mir-98 mmu-mir-501 mmu-mir-6961 mmu-mir-30e mmu-mir-5622 mmu-mir-425 mmu-mir-7a-1 mmu-mir-26b mmu-mir-6403 mmu-mir-1191a mmu-mir-5116 mmu-mir-191 mmu-mir-3064 mmu-mir-8114
